Gene class: Parkinsonism
Species: Homo sapiens
Database: Human Protein Atlas

Genes (45):
- ATP1A3 (ATPase Na+/K+ transporting subunit alpha 3)
- MAPT (microtubule associated protein tau)
- CHCHD2 (coiled-coil-helix-coiled-coil-helix domain containing 2)
- PINK1 (PTEN induced kinase 1)
- VPS13C (vacuolar protein sorting 13 homolog C)
- ATXN2 (ataxin 2)
- DCTN1 (dynactin subunit 1)
- TMEM175 (transmembrane protein 175)
- TAF1 (TATA-box binding protein associated factor 1)
- SLC39A14 (solute carrier family 39 member 14)
- PRKN (parkin RBR E3 ubiquitin protein ligase)
- ATP13A2 (ATPase cation transporting 13A2)
- SYNJ1 (synaptojanin 1)
- TMEM230 (transmembrane protein 230)
- PSAP (prosaposin)
- WARS2 (tryptophanyl tRNA synthetase 2, mitochondrial)
- TH (tyrosine hydroxylase)
- GIGYF2 (GRB10 interacting GYF protein 2)
- HTRA2 (HtrA serine peptidase 2)
- PTRHD1 (peptidyl-tRNA hydrolase domain containing 1)
- EIF4G1 (eukaryotic translation initiation factor 4 gamma 1)
- PTPA (protein phosphatase 2 phosphatase activator)
- DNAJC13 (DnaJ heat shock protein family (Hsp40) member C13)
- PRKRA (protein activator of interferon induced protein kinase EIF2AK2)
- RAB32 (RAB32, member RAS oncogene family)
- SNCA (synuclein alpha)
- NR4A2 (nuclear receptor subfamily 4 group A member 2)
- VPS35 (VPS35 retromer complex component)
- SLC18A2 (solute carrier family 18 member A2)
- SLC30A10 (solute carrier family 30 member 10)
- GCH1 (GTP cyclohydrolase 1)
- LRRK2 (leucine rich repeat kinase 2)
- SLC6A3 (solute carrier family 6 member 3)
- COQ2 (coenzyme Q2, polyprenyltransferase)
- FBXO7 (F-box protein 7)
- UCHL1 (ubiquitin C-terminal hydrolase L1)
- PLA2G6 (phospholipase A2 group VI)
- ATP6AP2 (ATPase H+ transporting accessory protein 2)
- DNAJC6 (DnaJ heat shock protein family (Hsp40) member C6)
- TRPM7 (transient receptor potential cation channel subfamily M member 7)
- PARK7 (Parkinsonism associated deglycase)
- ACBD6 (acyl-CoA binding domain containing 6)
- UQCRC1 (ubiquinol-cytochrome c reductase core protein 1)
- GBA1 (glucosylceramidase beta 1)
- SNCAIP (synuclein alpha interacting protein)
